ZNF24 (zinc finger protein 24)
Homo sapiens, ChEA3, ARCHS4 co-expression library

Content: the 300 genes whose expression follows the factor's most closely across public RNA-seq samples

Co-expressed genes (300):
DDX17 NUFIP2 PANK3 MIB1 ZNF664 HNRNPU EIF4B GABPA NMTRS-TGA3-1 IGHD1-1 IGHD1-14 IGHD1-20 IGHD1-26 IGHD1-7 IGHD1OR15-1A IGHD1OR15-1B IGHD2-21 IGHD4-11 IGHD4-17 IGHD4-23 IGHD4-4 IGHD4OR15-4A IGHD4OR15-4B IGHD5-12 IGHD5-18
IGHD5-24 IGHD5-5 IGHD5OR15-5A IGHD5OR15-5B IGHD6-13 IGHD6-19 IGHD6-25 IGHD6-6 IGHD7-27 IGHVIII-22-2 TRBD1 TRDD1 TRDD2 TRDD3 TRIM60P10Y KRTAP5-14P ELOCP4 IGHD3OR15-3A IGHD3OR15-3B TSPY21P ELOCP13 PTAR1 YWHAEP2 MTND3P3 XPO1
TSPY16P IGHD2OR15-2A IGHD2OR15-2B ELOCP9 SP1 CDY8P ZC3H11A TNPO1 MTND3P20 FEM1B WDR82 TMPO DHX9 IGKV2D-36 DICER1 RBM12 IPO7 NUP205 RPRD1A ELOCP10 ELOCP34 DDX6 RNF169 SFPQ MED13
UHMK1 BRK1P2 CRIPTOP1 DENND11 HNRNPK CANX RBM12B NUP153 TRIP12 BCLAF1 PPP4R2 NSD1 MTPN GTF2A1 ATP11B PPP1R8 IGHVII-67-1 G3BP2 STRN GTF2I SRSF1 PFN1 CLCN3 TOMM20 LRBA
CNOT1 SERBP1 NUDT21 CCNT1 CKAP5 OSBPL8 NUCKS1 PTBP3 ELOCP17 UBR5 LTBR SMAD4 OR10AK1P ARL5B ST13 CAND1 UBE2V1P7 PRKDC RBMY2UP CSDE1 LBR RC3H2 SCAF8 NR2C2 ZBTB10
CLTC USP9YP24 ERBIN SMARCC1 CAPRIN1 U2SURP PUM2 ZDHHC20 RAD21 SPCS3 G3BP1 UBA2 CEP44 NRAS PRKAR1A NEMP1 CRKL BIRC6 DDX21 DDX3X QKI TOPBP1 TM9SF3 ZNF507 BRI3
HAUS6 ANKRD17 PDS5A TPR DHFR PURB IPO5 TSPO CREBZF GTF3C4 SELENOI MYDGF FAR1 LNPEP WAC NUP133 DRAP1 AP5M1 CGGBP1 IREB2 CDKN1B LRPPRC HNRNPC NUP58 MRPL41
SF3B1 ABHD17AP7 ZFP91 DHX40 GPBP1L1 SESN3 EEF1A1 FAM168B AMD1 KIAA1143 RIF1 HNRNPA3 DYRK1A KPNB1 RPL4 RSL24D1 USP34 AP2S1 MTREX ZBTB33 HNRNPA1 AMOT ZNF207 SOCS4 ZBTB34
TAOK1 SMC1A HS2ST1 WDR26 KAT6A UBA6 CHML LARP4 SCYL2 ELOCP11 ELOCP16 ZNF146 ZMYM4 SP3 RYBP MEX3C FUBP1 S100A10 FADS3 BRWD3 ELK4 TPT1 RBM27 USP24 UNC119B
MSI2 HSPA13 TMEM160 BCOR RAP2A CBX5 QSER1 KDM3B ADRM1 GTF2IP4 ARL5A HMGB3P12 FBXL3 OPA1 S100A11 PPP1R15B EIF3E LMNB1 RLIM POLD4 SYNCRIP CHD8 PAPOLA ARHGAP19 GSK3B
HLTF KIF5B AFF4 UBE2E1 SF3B3 SMCHD1 ZBTB44 P2RY1 PRR14L IGHV1OR16-2 CHD4 COPE DMXL1 BTBD1 PTPN11 MGA AP1G1 EHD2 CPSF7 NONO SMG1 CREB1 NSA2 MBTD1 ZNF678
TOMM70 ANP32A MAP3K1 ECPAS RANBP2 RPS4X TASOR AKAP11 DCAF7 E2F3 LMAN1 UBE3C HEATR1 ZBTB37 CDC25A ARHGAP5 NR1D2 EXOC5 UBR3 CCNT2P1 LSM14A SLK ZNF322 NRIP1 PPP1CC
